# chemoattractant activity involved in axon guidance

Organism: Mus musculus
Source: Gene Ontology annotations
Aspect: molecular function
Evidence codes: IDA direct assay

Any chemoattractant activity that is involved in axon guidance.

Genes annotated directly (2):
- Wnt7b (WNT family member 7B): enables, IDA (part of chemoattraction of dopaminergic neuron axon) PMID:21106844
- Wnt5a (WNT family member 5A): enables, IDA (part of chemoattraction of serotonergic neuron axon) PMID:21106844

Identifier: GO:1902379
Synonyms: chemoattractant activity involved in axon pathfinding
Parent terms: is a chemoattractant activity
